# female sterile (part 2 of 2)

Organism: Drosophila melanogaster
Source: FlyBase phenotype annotations (phenotypic class, or the anatomical structure affected)
Aspect: phenotypic class

A phenotype that is the inability of females to produce fertilized eggs as a result of mating.

Genes whose perturbation gives this phenotype, continued:
- hup: hup<2> (recessive); hup<1> (recessive); hup<3> (recessive)
- Hus1-like: Hus1-like<283-14> PMID:20078428; Hus1-like<37> PMID:17327271; Hus1-like<Y4> PMID:21525955
- hyd (hyperplastic discs): hyd<1> (recessive) PMID:402295
- ida: ida<Δ107> (germline clone, recessive) PMID:11870214; ida<D14> (germline clone, recessive) PMID:11870214; ida<B4> (germline clone, recessive) PMID:11870214
- idr: idr<a.hs> PMID:9927602
- im: im<1>
- Incenp: Incenp<QA26> (recessive) PMID:2492966
- InR: InR<93Dj-1> (recessive) PMID:8603594; InR<E19> (recessive) PMID:11292875; InR<E19> (recessive) PMID:8603594; 1 more
- Inx2 (Innexin 2): Inx2<FA42> (recessive) PMID:22001874
- Iswi: Iswi<1> PMID:26549447; Iswi<2> PMID:10882076
- ix: ix<3> PMID:15645316
- Kap-alpha3: l(3)S033513<S033513> (recessive) PMID:10882518
- kel: kel<WB6> (recessive) PMID:8453663; kel<RF41> PMID:1783295; kel<Wi20> PMID:1783295; 18 more
- Klp3A: Klp3A<mei-352> PMID:15965253
- kn (knot): kn<ΔE> PMID:32706334
- kra: kra<1> (germline clone) PMID:17409115
- krimp: krimp<f06583> (recessive) PMID:17428915
- kug: kug<103C> PMID:19906848; kug<58D> PMID:19906848; kug<58D> PMID:26972006; 1 more
- l(1)10Ad: l(1)10Ad<11>; l(1)10Ad<9>
- l(1)10Bh: l(1)10Bh<3ms>; l(1)10Bh<2ms>
- l(1)3Bb: l(1)3Bb<4> PMID:17246109
- l(1)8Aa: l(1)8Aa<3001>; l(1)8Aa<1777>
- l(1)adl10: l(1)adl10<1> PMID:17246331
- l(1)adl3: l(1)adl3<ts1> (heat sensitive) PMID:17246331
- l(1)adl7: l(1)adl7<1> PMID:17246331
- l(1)G0094: l(1)G0094<G0094>
- l(1)G0202: l(1)G0202<G0202>
- l(1)G0260: l(1)G0260<G0260>
- l(1)G0285: l(1)G0285<G0285>
- l(1)G0347: l(1)G0347<G0347>
- l(1)G0459: l(1)G0459<G0459>
- l(1)G0464: l(1)G0464<G0464>
- l(1)G0473: l(1)G0473<G0473>
- l(2)gl (lethal (2) giant larvae): l(2)gl<ts3> (recessive, heat sensitive) PMID:8681808; l(2)gl<ts2> (heat sensitive); l(2)gl<ts1> (heat sensitive); 2 more
- l(2)rG270: l(2)rG270<rG270> PMID:8978055
- l(3)09904c: l(3)09904c<09904c> PMID:8978055
- l(3)68Bb: l(3)68Bb<8> PMID:3082712; l(3)68Bb<4> PMID:3082712
- l(3)87Df: l(3)87Df<3> PMID:6776006; l(3)87Df<3> (recessive, cold sensitive) PMID:1648000
- l(3)93Fc: l(3)93Fc<1> PMID:17246190
- l(3)DTS10: l(3)DTS10<1> PMID:4349421
- l(3)DTS6: l(3)DTS6<1> PMID:4349421
- l(3)DTS9: l(3)DTS9<1> PMID:4349421
- l(3)j1E7: l(3)j1E7<j1E7> PMID:8978055
- l(3)mbt: l(3)mbt<unspecified> (heat sensitive) PMID:2125556
- Lam: Lam<P> (recessive) PMID:9166402
- Lar: Lar<unspecified> PMID:21084592
- larp: larp<S022529> PMID:17951964; larp<mtr-null> (recessive) PMID:19631203; larp<43> PMID:17951964; 1 more
- lds: lds<Hor-D> (dominant) PMID:19047413; lds<Hor-D> (dominant) PMID:7789762; lds<HD5.1> PMID:19047413; 1 more
- Lint-1: Lint-1<1> (heat sensitive) PMID:29511022
- Lis-1: Lis-1<E415> (recessive) PMID:10559989
- Lmx1a: Lmx1a<Δ1> (recessive) PMID:29615466
- lncRNA:flam (flamenco): piRNA:flam<EY7P> PMID:17277359; piRNA:flam<KG00476> PMID:17277359; piRNA:flam<EY2P> PMID:17277359; 3 more
- lncRNA:iab4: lncRNA:iab4<302> PMID:1358590; lncRNA:iab4<DB> (recessive) PMID:3935319
- lncRNA:iab8: lncRNA:iab8<05649> PMID:22654672
- Lnk: Lnk<d07478> PMID:20417156
- loj: loj<00898> (recessive) PMID:22554671; loj<00898> (recessive) PMID:12750330; loj<00898> PMID:17131401
- loqs: loqs<f00791> PMID:15985611; loqs<f00791> PMID:18634873; loqs<f00791> (recessive) PMID:15918770
- LpR2: LpR2<Df> PMID:21347279
- lqfR: lqfR<D66> PMID:22043285
- Lrrk: Lrrk<e03680> PMID:17498648
- lsn: lsn<5F3-8> (germline clone, recessive) PMID:17268469
- luc: luc<QG> (recessive) PMID:2492966; luc<QA> (recessive) PMID:2492966; luc<RN> (recessive) PMID:2492966
- lup-1: lup-1<Z3-0873> (recessive) PMID:15338233
- lz: lz<61f>; lz<58j>; lz<g> PMID:8540896; 11 more
- m: m<59>; m<81>; m<68>
- M(3)39b: M(3)39b<1>
- M(3)80 (Minute (3) 80): M(3)80<1> (recessive, heat sensitive) PMID:6795082
- M(3)96CF: M(3)96CF<2>
- M6: M6<Δ01-7500> (recessive) PMID:21603606; M6<Δ01-580> (recessive) PMID:21603606; M6<Δ01-3200> (recessive) PMID:21603606; 2 more
- mago: mago<1> (maternal effect, recessive) PMID:8026338
- mam: mam<40-rv1>
- mama: mama<1>
- mamo: mamo<SVA53> (germline clone) PMID:31799425
- Marf1: Marf1<null> (recessive) PMID:30279526; Marf1<RL1> (recessive) PMID:30279526
- mars (mars): mars<EP2477> PMID:18625841; mars<1> PMID:18625841
- mat(2)cell-B: mat(2)cell-B<1> (recessive) PMID:2492966
- mat(2)cell-C: mat(2)cell-C<1> (recessive) PMID:2492966
- mat(2)cell-D: mat(2)cell-D<1> (recessive) PMID:2492966
- mat(2)cell-E: mat(2)cell-E<1> (recessive) PMID:2492966
- mat(2)cell-F: mat(2)cell-F<1> (recessive) PMID:2492966
- mat(2)cell-G: mat(2)cell-G<1> (recessive) PMID:2492966
- mat(2)cell-I: mat(2)cell-I<1> (recessive) PMID:2492966
- mat(2)cell-J: mat(2)cell-J<1> (recessive) PMID:2492966
- mat(2)cell-K: mat(2)cell-K<1> (recessive) PMID:2492966
- mat(2)cell-L: mat(2)cell-L<1> (recessive) PMID:2492966
- mat(2)ea-A: mat(2)ea-A<1> (recessive) PMID:2492966
- mat(2)ea-B (maternal effect early arrest B): mat(2)ea-B<1> (recessive) PMID:2492966
- mat(2)ea-D: mat(2)ea-D<1> (recessive) PMID:2492966
- mat(2)ea-F: mat(2)ea-F<1> (recessive) PMID:2492966
- mat(2)ea-H: mat(2)ea-H<1> (recessive) PMID:2492966
- mat(2)N: mat(2)N<2> (recessive) PMID:2492966; mat(2)N<3> (recessive) PMID:2492966; mat(2)N<1> (recessive) PMID:2492966
- mat(2)syn-B: mat(2)syn-B<1> (recessive) PMID:2492966
- mat(2)syn-D: mat(2)syn-D<1> (recessive) PMID:2492966
- mat(2)syn-E: mat(2)syn-E<1> (recessive) PMID:2492966
- mat(2)syn-G: mat(2)syn-G<1> (recessive) PMID:2492966
- mat(2)syn-H: mat(2)syn-H<1> (recessive) PMID:2492966
- mat(2)syn-I: mat(2)syn-I<1> (recessive) PMID:2492966
- mb: mb<1> (recessive)
- Mbs (Myosin binding subunit): Mbs<03802> PMID:8978055
- mcd1: mcd1<P57> PMID:1634997; mcd1<P390> PMID:1634997
- mcd2: mcd2<P561> PMID:1634997; mcd2<P657> PMID:1634997
- Mcm3: Mcm3<smu> PMID:8790424
- Mcm6: Mcm6<K1214> (recessive) PMID:11854416
- MCPH1: MCPH1<Z4050> (recessive) PMID:17895362; MCPH1<d2> (recessive) PMID:17895363; MCPH1<Z0978> (recessive) PMID:17895362; 2 more
- mdy: mdy<QX25> (recessive) PMID:11973306; mdy<RF48> (recessive) PMID:11973306; mdy<RF48> PMID:1783295; 1 more
- MED31: MED31<1> (recessive) PMID:18083158
- MED6: MED6<26> (germline clone, recessive) PMID:11438678
- Mef2: Mef2<424> PMID:10518546; Mef2<65> PMID:10518546
- meg: meg<1> (recessive)
- mei(2)yh217: mei(2)yh217<1> PMID:15126399
- mei(2)yh92: mei(2)yh92<1> PMID:15126399
- mei(2)yoh7134: mei(2)yoh7134<1> PMID:15126399
- mei-41: mei-41<A6> (recessive) PMID:189178; mei-41<RT1> (heat sensitive) PMID:2156158; mei-41<11-1325> (recessive) PMID:405273; 41 more
- mei-9: mei-9<RT1> PMID:2156158; mei-9<RT2> PMID:2156158; mei-9<a> PMID:7678905; 1 more
- mei-P26: mei-P26<fs2> (recessive) PMID:10924472; mei-P26<fs4> (recessive) PMID:10924472; mei-P26<fs6> (recessive) PMID:10924472; 4 more
- mei-S82 (meiotic from via Salaria 82): mei-S82<1> PMID:5728740
- mei-T3 (mei-T3): mei-T3<1> (recessive) PMID:5728740
- mfs(1)6E: mfs(1)6E<P> (recessive) PMID:11412033
- mfs(2)350: mfs(2)350<1> (recessive) PMID:6777425
- mfs(3)1: mfs(3)1<1> (recessive)
- mfs(3)73A: mfs(3)73A<1> (recessive) PMID:2118870
- mfs(3)D4: mfs(3)D4<D4> (recessive) PMID:8776866
- mfs(3)D83: mfs(3)D83<D83> (recessive) PMID:8776866
- mfs(3)G: mfs(3)G<1>
- mh: mh<1> PMID:12465624; mh<2> PMID:25242033; mh<1> PMID:28108477
- mi: mi<89381> (recessive); mi<QX54> PMID:1783295; mi<PT43> PMID:1783295
- mino: mino<z3-5967> (recessive) PMID:23788724
- mio: mio<1> (recessive) PMID:14973288; mio<2> (recessive) PMID:14973288
- mip120: mip120<67> (recessive) PMID:17403774
- mip130 (Myb-interacting protein 130): mip130<1-723+1-36> PMID:15256498; mip130<unspecified> PMID:15545624
- mip40: mip40<EY16520> (recessive) PMID:17403774
- mir-994: mir-994<KO> PMID:25535920
- misp: misp<1> (recessive) PMID:2492966
- mk: mk<M1> (recessive) PMID:405273; mk<1> (recessive)
- mln: mln<Hi3> PMID:1783295; mln<PP41> PMID:1783295
- mod(mdg4): mod(mdg4)<GS23019> PMID:26715665; mod(mdg4)<03852> PMID:8978055; mod(mdg4)<neo129> PMID:8248257
- Mod(Prat:bw)3-9: Mod(Prat:bw)3-9<3-9> (recessive) PMID:12930749
- mof: mof<2> PMID:22421046
- mr: mr<2> PMID:22417125; mr<2> (recessive) PMID:9342047; mr<1> (recessive) PMID:9342047
- mre11: mre11<58S> PMID:19520832
- mRpL55: mRpL55<tmb13> (germline clone) PMID:15894314
- Mrtf (Myocardin-related transcription factor): Mrtf<Δ7> (recessive) PMID:15239956
- ms(2)3R: ms(2)3R<1> (recessive) PMID:4622314
- ms(3)10R (male sterile (3) 10R): ms(3)10R<1> (recessive) PMID:4210598
- msd1: msd1<EY11673> PMID:19684111; msd1<ex51> PMID:19684111
- msg: msg<1>
- msl-2: msl-2<Hsp83.PK> PMID:11867536; msl-2<Hsp83.PK> PMID:23209435
- Msp300: Msp300<sz75> PMID:18820482
- msps: msps<MJ208> PMID:11433295
- MTF-1: MTF-1<Δ580-791.tub> PMID:22138226; MTF-1<Δ637-791.tub> PMID:22138226
- Mtr4: Mtr4<HL58> PMID:1783295; Mtr4<HL58>
- mtrm: mtrm<126> (recessive)
- mud: mud<4> PMID:10623902; mud<1> PMID:8790424; mud<4> PMID:8790424; 2 more
- mul: mul<11>; mul<2>; mul<EF406>; 8 more
- mus101: mus101<K451> PMID:11014818; mus101<D1> PMID:7678905
- mus105: mus105<A1> (recessive) PMID:189178
- mus106: mus106<D1> PMID:108678
- mus111: mus111<D1> (recessive) PMID:6795495
- mus212: mus212<ZII-4368> (recessive) PMID:15166149; mus212<ZII-1436> (recessive) PMID:15166149
- mus311: mus311<D1> PMID:6810065
- mute: mute<1281> (germline clone, recessive) PMID:20647374
- mxc: mxc<SO> (recessive) PMID:7854313; mxc<G46> (recessive) PMID:9691040; mxc<1> (recessive) PMID:7854313; 2 more
- Myc: Myc<2> (germline clone) PMID:14724122; Myc<dm-1> (recessive) PMID:8929412; Myc<dm-1> (recessive) PMID:15182669; 5 more
- Myd88: Myd88<c03881> (recessive) PMID:12524523; Myd88<kra-56> (recessive) PMID:15166158; Myd88<c03881> PMID:22464168
- N: N<l1N-ts1> (heat sensitive) PMID:1907889
- nac: Gfr<1> PMID:2463162; Gfr<1> (recessive, cold sensitive) PMID:8404529
- Nacalpha: Nacα<04329> PMID:8978055
- nanos: nanos<05678> (recessive); nanos<bcd.3UTR> (dominant) PMID:9247343; nanos<αTub84B.UTR.Tag:HA> (dominant) PMID:7514276; 1 more
- nbs: nbs<2K> PMID:19520832; nbs<2K>
- ncn: ncn<unspecified>
- neb: neb<k00802> PMID:7789767; neb<24-O> (recessive) PMID:9230081
- Nedd8: Nedd8<unspecified> (germline clone) PMID:12737805
- nls: nls<1> (recessive) PMID:7896133
- nob: nob<KS49> (recessive) PMID:1460532
- noi: noi<22> (cold sensitive) PMID:9528755; noi<1> (cold sensitive) PMID:9528755; noi<2> (cold sensitive) PMID:9528755; 1 more
- nopo: nopo<Z1447> (recessive) PMID:19141674; nopo<Exc142> (recessive) PMID:19141674
- Np: Np<1> (dominant) PMID:17246819
- Nup154: Nup154<k07701b> (recessive) PMID:10511559; Nup154<zk-1>; Nup154<zk-1> (recessive) PMID:10511559; 2 more
- Nup62 (Nucleoporin 62kD): Nup62<Δ95> PMID:26341556; Nup62<Δ130> PMID:26341556; Nup62<Δ33> PMID:26341556; 1 more
- Oamb: Oamb<218> PMID:14623240; Oamb<96> PMID:14623240; Oamb<390> PMID:14623240; 6 more
- oc: oc<γa1>; oc<1> PMID:7789764
- Octbeta2R: Octβ2R<f05679> PMID:25353988; Octβ2R<f05679> (recessive) PMID:25099506
- okr: okr<RU> PMID:1783295; okr<A19-10> PMID:10454573; okr<17-11> PMID:9315669; 3 more
- omelet: omelet<146-34> (germline clone, recessive) PMID:12930750; omelet<36-63> (germline clone, recessive) PMID:12930750; omelet<40-17> (germline clone, recessive) PMID:12930750
- opb (opaque broad): opb<1>
- orb: orb<dec> (recessive) PMID:10471706; orb<unspecified> (recessive) PMID:11580019; orb<F343> (recessive) PMID:11782413; 8 more
- Orc1: Orc1<hs.PA> PMID:10228158; Orc1<SC46> PMID:1783295
- Orc2: Orc2<2>; Orc2<2> (recessive) PMID:9363940; Orc2<2> (recessive) PMID:9108074
- Orc4: Orc4<Y162C> PMID:31818869
- ord: ord<2> (recessive) PMID:1459426; ord<5> (recessive) PMID:1459426
- osk: osk<9> (maternal effect) PMID:2119289; osk<8> (maternal effect) PMID:2119289; osk<6> (maternal effect) PMID:2119289; 2 more
- Ote: Ote<DB> PMID:1783295; Ote<EMS> PMID:18410727; Ote<PK> PMID:1783295; 1 more
- otu: otu<2> (recessive) PMID:3135131; otu<2> PMID:7811638; otu<2> PMID:8536967; 60 more
- over-easy: over-easy<71-36> (germline clone, recessive) PMID:12930750; over-easy<63-5> (germline clone, recessive) PMID:12930750; over-easy<18-12> (germline clone, recessive) PMID:12930750
- ovl: ovl<1>
- ovo: ovo<I> PMID:9012532; ovo<M2>; ovo<D1rSHD93> (recessive) PMID:16453884; 79 more
- ovt: ovt<1> (recessive)
- p38c: p38c<KG05834> PMID:18519585; p38c<19B1> PMID:18519585; p38c<1A1> PMID:18519585; 1 more
- pAbp: pAbp<k10109> (germline clone) PMID:21782810
- pag: pag<S026332> (recessive) PMID:15704116
- palla (palla): palla<1> (recessive) PMID:7896133
- Panx: Panx<g1> (recessive) PMID:33574069; Panx<g2> PMID:26494711
- par: par<X1122> (maternal effect, recessive, heat sensitive) PMID:6809528
- par-1: par-1<Δ-16> PMID:11231123
- park: park<unspecified> PMID:15073152; park<P23> PMID:20869429; park<1> PMID:19638420
- path: path<KG06640> PMID:15843412
- pbl: pbl<fortune> (germline clone) PMID:23041176
- PCNA: PCNA<B1> PMID:7907981; PCNA<B1> (recessive) PMID:10747065; PCNA<2735> (recessive) PMID:10747065; 2 more
- pcx: pcx<5> (recessive) PMID:405273; pcx<4> (recessive) PMID:405273; pcx<7> (recessive) PMID:405273; 5 more
- Pcyt1: Pcyt1<16919> PMID:34506510; Pcyt1<16919> PMID:14536058
- PDZ-GEF (PDZ domain-containing guanine nucleotide exchange factor): PDZ-GEF<k13720> (recessive) PMID:12370312
- pelo: pelo<1> PMID:16280348; pelo<1> (cold sensitive) PMID:8244010
- Pen: Pen<mbmB> PMID:8790424; Pen<D14> (recessive) PMID:12019231; Pen<D14> PMID:12435357; 2 more
- Pfas: Pfas<5> (recessive) PMID:2803228; Pfas<6> (recessive) PMID:2803228
- Pfdn2: Pfdn2<j9B4> PMID:8978055
- Pgd: Pgd<G0385>
- Phb1: Phb1<Z2-4450> PMID:17546078; Phb1<15> PMID:3118145; Phb1<Z2-5051> PMID:17546078; 4 more
- pho: pho<cv> PMID:9651589
- phol: phol<81A> (recessive) PMID:12466196; phol<106C> (recessive) PMID:12466196
- pie: pie<QM47> (recessive) PMID:2492966
- Pif1: Pif1<167> PMID:31537623
- pigs: pigs<1> PMID:20150280
- piwi: piwi<CR00690-TG4.0> (dominant); piwi<1> (recessive) PMID:10471706; piwi<06843> (recessive) PMID:10471706; 6 more
- Pka-C1: Pka-C1<01272> PMID:8978055; Pka-C1<C2> PMID:8391504; Pka-C1<G9> PMID:8391504; 3 more
- pll: pll<1> (recessive) PMID:6434989
- plu: plu<2> PMID:1913810
- png: png<1920>; png<171a> PMID:11044392; png<1058>; 6 more
- Pngl: Pngl<ex20> PMID:20479940
- poached: poached<35-22> (germline clone, recessive) PMID:12930750; poached<38-6> (germline clone, recessive) PMID:12930750
- PolD3: PolD3<rd-1> PMID:17245936; PolD3<L30> PMID:31100062; PolD3<NR42> PMID:25826374; 1 more
- polo: polo<1> PMID:1660828; polo<1> PMID:17997611
- Polr2A: Polr2A<7> (recessive); Polr2A<ts> (germline clone) PMID:3929014; Polr2A<ts> (recessive, heat sensitive) PMID:6819424; 1 more
- polybromo: polybromo<Δ86> PMID:18573871
- Ppcs (Phosphopantothenoylcysteine synthetase): Ppcs<1> (recessive) PMID:18759961
- PpV: PpV<X9> (germline clone) PMID:31484673
- pratf: pratf<PD> (recessive) PMID:2492966
- pre: pre<2> (recessive) PMID:2492966; pre<1> (recessive) PMID:2492966
- psd: psd<MF56> (recessive) PMID:18514182; psd<MF104> (recessive) PMID:18514182
- psq: psq<02403> (recessive) PMID:8306882; psq<02403> (recessive) PMID:10471706; psq<rum> PMID:21098720; 12 more
- pt: pt<4>; pt<4> (recessive) PMID:405273
- ptc: ptc<02465> (recessive) PMID:10471706
- ptd: ptd<1>
- ptg: ptg<13-342> PMID:2495539
- pts: pts<1> (recessive, heat sensitive) PMID:4199373; pts<1> (recessive, heat sensitive)
- puc (puckered): puc<1> (germline clone) PMID:16079158
- pum (pumilio): pum<03203> PMID:9199372; pum<01688> PMID:9199372; pum<01688> PMID:10471709; 12 more
- pvt: pvt<1>
- pxl: pxl<1>
- Pxt: Pxt<f01000> (recessive) PMID:18216169
- pyp: pyp<1>
- qin: qin<e03728> PMID:22099305; qin<M41-13> PMID:22157814
- qm: qm<L14.4> (germline clone) PMID:14960281
- qua: qua<10> PMID:1783295; qua<11> PMID:1783295; qua<8> PMID:1783295; 18 more
- qui: qui<1> PMID:1783295; qui<1> PMID:8443104; qui<2> PMID:1783295; 3 more
- r: r<56d> (recessive); r<13A> (recessive); r<s2> (recessive); 64 more
- Rab1: Rab1<unspecified> (germline clone, recessive) PMID:17719548
- Rab11: Rab11<j2D1> PMID:8978055; Rab11<ETo3> (germline clone) PMID:18355804; Rab11<e03152> (germline clone) PMID:18355804; 1 more
- Raf: Raf<7> (dominant) PMID:1638983
- rags (rags): rags<1> (recessive) PMID:2492966
- ranshi: ranshi<e00091> PMID:20045686
- Ras85D: Ras85D<05703> (recessive) PMID:8901596; Ras85D<05703> PMID:8978043
- ray: ray<QN54> PMID:1783295
- Rbfox1: Rbfox1<f01889> (recessive) PMID:20724451; Rbfox1<dsRed.1> PMID:26954550; Rbfox1<e03440> (recessive) PMID:20724451; 1 more
- Rbp9 (RNA-binding protein 9): Rbp9<Δ5> PMID:10774748; Rbp9<Δ3> PMID:10774748; Rbp9<Δ2> PMID:10774748; 5 more
- Rcd4: Rcd4<1> (recessive) PMID:32543652; Rcd4<2> (recessive) PMID:32543652
- RecQ4: RecQ4<G7470> PMID:18755177; RecQ4<14> (germline clone) PMID:19572017; RecQ4<7470> (recessive)
- retn: retn<RO44> PMID:1783295; retn<RU50> PMID:1783295
- rey (rough eye on X): rey<4>
- rfr: rfr<1> (recessive); rfr<2>
- rhi: rhi<02086> (recessive) PMID:10471706; rhi<2-S17> PMID:11729157; rhi<2-S18> PMID:11729157; 2 more
- RhoGEF2: RhoGEF2<201> (germline clone) PMID:15689371; RhoGEF2<350> (germline clone) PMID:15689371
- rin: rin<3> (recessive) PMID:24069162
- rl: rl<Su23> (maternal effect) PMID:10511556
- Rm62: Rm62<CB02119> PMID:17194782
- rn: rn<89386> (recessive); rn<920017> (recessive); rn<921503> (recessive); 3 more
- Rok (Rho kinase): Rok<2> (germline clone) PMID:16887114; Rok<1> (germline clone) PMID:16887114
- Rpp30 (RNaseP protein p30): Rpp30<18.2> PMID:23450845
- RpS17: RpS17<2>
- RpS2: RpS2<P> PMID:26807849; RpS2<P> (recessive) PMID:7982558; RpS2<P> (recessive)
- RpS27A: RpS27A<mfs31> (heat sensitive)
- RpS3: RpS3<prv9> PMID:9539436
- RpS5b: RpS5b<CRISPR> PMID:34495316; RpS5b<G5346> PMID:31551467
- rst: rst<5>; rst<irreC2> PMID:2358965
- rt: rt<W>; rt<1>; rt<P> (recessive) PMID:10471706
- rtet: rtet<07086> PMID:8978055
- rubb: rubb<1> (recessive) PMID:2492966
- rv: rv<1>
- Rw (Rough wing): Rw<1> (dominant)
- RYBP: RYBP<KG08683> PMID:18562658
- S: S<Koj-R2> (recessive) PMID:10068471; S<Koj-R4> (recessive) PMID:10068471; S<Koj-R6> (recessive) PMID:10068471; 1 more
- S6k: S6k<07084> PMID:8978055; S6k<07084>; S6k<07084> (recessive); 1 more
- Sar1: Sar1<11-3-63> (germline clone, recessive) PMID:17719548
- sax: sax<1> (recessive) PMID:2492966; sax<2> (recessive) PMID:2492966; sax<1>
- sbr: sbr<17>; sbr<mgln> (germline clone, recessive) PMID:11779805
- sbs: sbs<1>
- sc: sc<NDC19> PMID:8396063; sc<L8>; sc<S1>
- scb (scab): scb<fs14> PMID:2249762
- sced: sced<Ex11> PMID:11146628; sced<Ex1> PMID:11146628
- scny: scny<d06513> (recessive); scny<roo> PMID:19217892
- scra (scraps): scra<2> (recessive) PMID:2492966; scra<5> (recessive) PMID:2492966; scra<4> (recessive) PMID:2492966; 3 more
- Sec5 (Secretory 5): Sec5<E10> (germline clone) PMID:14681190
- sel: sel<unspecified> (recessive) PMID:15166158
- sesB: sesB<1> PMID:22851652
- shb: shb<1>
- Shc: Shc<BG> (recessive) PMID:10882065; Shc<111-40> (recessive) PMID:10882065; Shc<111-40> (recessive)
- shf: shf<1>
- shu: shu<PB70> PMID:1783295; shu<1> PMID:1783295; shu<2> PMID:1783295; 3 more
- sie (sieve): sie<3> (semidominant) PMID:2492966; sie<1> (recessive) PMID:2492966; sie<2> (recessive) PMID:2492966
- sim: sim<J1-47> (recessive) PMID:12221007
- sina: sina<2> PMID:2146028; sina<3> PMID:2146028; sina<1>
- sip: sip<1> (recessive) PMID:11973305; sip<3> (recessive) PMID:11973305; sip<2> (recessive) PMID:11973305
- sla: sla<1> (recessive); sla<4>
- slbo: slbo<01310> (recessive) PMID:1394432; slbo<01310> (recessive) PMID:9463351; slbo<01310> (recessive) PMID:7566961; 7 more
- Slbp: Slbp<Δ30> PMID:33408246; Slbp<ARA> PMID:33408246; Slbp<10> PMID:16495235; 4 more
- slim-bristle: slim-bristle<1>
- slip (slipshod): slip<1> (recessive) PMID:2492966
- sm: sm<3> (recessive) PMID:9178010
- smk: smk<1> (heat sensitive)
- Smn: Smn<73Ao> (germline clone, recessive) PMID:12783845
- smp: smp<1>
- sn (singed): sn<83i7(17)>; sn<49h>; sn<79f22>; 50 more
- snf: snf<e8H> (dominant) PMID:1551576; snf<148> PMID:16511567; snf<148> PMID:12490553; 10 more
- snk: snk<2> PMID:11486795
- sno: sno<4> (cold sensitive); sno<3> (cold sensitive); sno<6> (cold sensitive); 1 more
- Snr1: Snr1<R3> (germline clone) PMID:12645932
- snRNA:U7: snRNA:U7<1> (recessive) PMID:16495235; snRNA:U7<9> (recessive) PMID:16495235; snRNA:U7<23> (recessive) PMID:16495235; 3 more
- soft-boiled: soft-boiled<6-57> (germline clone, recessive) PMID:12930750
- sov: sov<A1304-1> PMID:32550484; sov<A1304-1>; sov<2> (recessive) PMID:31558581; 5 more
- spd-2: spd-2<z3-5711> (recessive) PMID:18291647; spd-2<z3-3316> (recessive) PMID:18291647
- spir: spir<PJ2> PMID:10666446; spir<3> PMID:1783295; spir<2> PMID:1783295; 5 more
- spn-B: spn-B<BU> PMID:12242237; spn-B<BU> PMID:21383963; spn-B<BU> (recessive) PMID:10747066
- spn-E: spn-E<hls-03987> (recessive) PMID:10471706; spn-E<167R33> PMID:9718674; spn-E<167> PMID:9718674; 2 more
- spn-F: spn-F<2> PMID:16540510
- Spn27A: Spn27A<1> (recessive) PMID:12408809
- spoon: spoon<exc58> PMID:21983075; spoon<exc57> PMID:21983075
- sprw: sprw<1>
- sqd: sqd<j4B4> PMID:8978055; sqd<j6E3> PMID:8978055; sqd<AN240> PMID:7684991; 4 more
- sqh: sqh<AX3> (germline clone, oogenesis) PMID:34856125
- squ: squ<HK35> (recessive) PMID:2492966; squ<HK35> PMID:1783295; squ<PP32> PMID:1783295; 1 more
- sqz: sqz<02102> PMID:8978055
- sra: sra<UM3>; sra<A108> (recessive); sra<GS3168> (recessive) PMID:15611177; 9 more
- srl: srl<KG08646> PMID:19910925
- SRPK: SRPK<PL63> (recessive) PMID:2492966; SRPK<fsA5> PMID:2249762; SRPK<fs27> PMID:2249762; 1 more
- Sry-β::Sry-δ: Sry-β::Sry-δ<DB56> PMID:7958928
- ssep: ssep<Z2-4635> PMID:41100682
- ssp2: ssp2<136> PMID:26668329; ssp2<ΔB> PMID:26668329; ssp2<32> PMID:26668329; 1 more
- sta: sta<1> PMID:7916731
- Stat92E: Stat92E<F> (recessive)
- stau: stau<1> (maternal effect) PMID:2119289; stau<2> (maternal effect) PMID:2119289; stau<unspecified> (recessive) PMID:2492966
- stet: stet<1A3> (recessive) PMID:20664066
- stg: stg<AR5> PMID:8756353; stg<AR2> PMID:8756353
- sth: sth<1>
- sti: sti<Z3-5829> PMID:18245345
- stil: stil<2> PMID:8111838; stil<1> PMID:1783295; stil<2> PMID:1783295; 3 more
- stl: stl<8-1204>; stl<1> PMID:1783295; stl<4> PMID:1783295; 3 more
- stop: stop<1> PMID:1783295; stop<2> PMID:1783295
- stumps: stumps<09904b> PMID:8978055
- stwl: stwl<03217> PMID:8631271; stwl<04711> PMID:8631271; stwl<03414> PMID:8631271; 12 more
- Su(dpp)YE28: Su(dpp)YE28<YE28> PMID:15972466
- su(f): su(f)<13> (heat sensitive)
- su(Hw): su(Hw)<Δ100> PMID:7916729; su(Hw)<5> PMID:2462523; su(Hw)<V> (recessive) PMID:8668153; 8 more
- Su(Mir)1E3-2: Su(Mir)1E3-2<1E3-2> PMID:21625003
- Su(Mir)2: Su(Mir)2<1C2-2> PMID:21625003; Su(Mir)2<2H3-1> PMID:21625003
- Su(tor)1-1: Su(tor)1-1<134> PMID:8384582; Su(tor)1-1<19> PMID:8384582; Su(tor)1-1<285> PMID:8384582; 1 more
- Su(tor)2-180: Su(tor)2-180<1> (semidominant) PMID:8384582
- Su(tor)2-93: Su(tor)2-93<1> PMID:8384582
- Su(var)2-1: Su(var)2-1<ds> PMID:31950239; Su(var)2-1<08> PMID:31950239; Su(var)2-1<01>; 5 more
- Su(var)2-11: Su(var)2-11<2-11> (recessive) PMID:2505058
- Su(var)2-9: Su(var)2-9<2-9> (recessive) PMID:2505058
- Su(var)3-3: Su(var)3-3<18> (recessive); Su(var)3-3<4> (recessive); Su(var)3-3<17> (recessive); 24 more
- Su(var)3-5: Su(var)3-5<1> (recessive)
- Su(var)3-8: Su(var)3-8<2> (recessive)
- sub: sub<137D> (recessive) PMID:11973304; sub<1> (recessive) PMID:2492966; sub<104> (recessive) PMID:11973304; 8 more
- sunny-side-up: sunny-side-up<114-11> (germline clone, recessive) PMID:12930750; sunny-side-up<133-46> (germline clone, recessive) PMID:12930750
- svs: svs<1>
- sw: sw<16>
- swa: swa<VA11> (recessive) PMID:11180817
- Sxl: Sxl<f5> PMID:10572053; Sxl<f5>; Sxl<f5> PMID:8436275; 22 more
- syndrome: syndrome<1>
- Syx13: Syx13<ff16> (recessive) PMID:11732848
- tacc: tacc<1> PMID:10637228
- Taf1: Taf1<S-625> PMID:10655500; Taf1<XS-2232> PMID:10655500; Taf1<S-136> PMID:10655500
- Taf6: Taf6<XS-922> (germline clone, recessive) PMID:11564865
- Taf9: Taf9<1> (recessive) PMID:2558282; Taf9<1> (recessive) PMID:10207100; Taf9<2> (recessive) PMID:2558282
- tamo: tamo<SM183> PMID:12653959
- Tbh (Tyramine beta hydroxylase): Tbh<M25> PMID:8656284; Tbh<nM18> PMID:17928454; Tbh<M22> PMID:8656284; 3 more
- Tdc2: Tdc2<RO54> (recessive) PMID:15691831
- te: te<1> (recessive)
- tefu: tefu<Δ356> (recessive) PMID:15296752; tefu<Δ11> (recessive) PMID:15296752
- teg: teg<1> (recessive)
- tej: tej<48-5> (recessive) PMID:20362446
- tj: tj<z3434> PMID:17546078; tj<Z2-5095> PMID:17546078; tj<z4735> PMID:17546078; 2 more
- tko: tko<Q116K.tTa> PMID:11560901
- Tl: Tl<3> (dominant) PMID:8244004
- Tm2: Tm2<Δ8-261> PMID:26293307
- toc: toc<P> (recessive) PMID:8224815; toc<P> (recessive) PMID:9362455
- tondo: tondo<1> (recessive) PMID:7896133
- Top1: Top1<77> PMID:10885744
- tor: tor<13D> (dominant) PMID:2560750; tor<11D> (heat sensitive) PMID:8384582; tor<5> (recessive) PMID:2492966; 8 more
- tov: tov<unspecified>; tov<1>; tov<2>; 3 more
- tra: tra<1>; tra<KO.Cherry> (recessive); tra<KO.Cherry> (recessive) PMID:39138201
- tra2: tra2<B> (recessive) PMID:9111363
- tral: tral<KG08052> (recessive) PMID:16256742
- trb: trb<1>
- trbl: trbl<unspecified> PMID:10837248
- tre: tre<1>
- Tre1: Tre1<sctt> (recessive, rescuable maternal effect) PMID:12242239
- trk (trunk): trk<1> (recessive) PMID:2492966; trk<4> (recessive) PMID:2492966; trk<5> (recessive) PMID:2492966; 4 more
- Trl: Trl<13C> PMID:7935842
- trol: trol<2> PMID:4631596
- trou: trou<unspecified> PMID:12874138
- trr: trr<3> (germline clone) PMID:30037897; trr<1> (germline clone) PMID:30037897
- tsl: tsl<4> PMID:8276237; tsl<Δ> PMID:23959885; tsl<00617e8> PMID:8276237; 1 more
- tsu: tsu<6> (recessive) PMID:11691839; tsu<7> (recessive) PMID:11691839
- tta: tta<1> PMID:12106145
- ttk: ttk<twp>
- ttm50: ttm50<Xneo3>
- tud: tud<unspecified> (recessive) PMID:2492966
- twe: twe<1> PMID:1606618; twe<1> (recessive) PMID:1286615; twe<1> (recessive) PMID:2492966
- twin: twin<ry3>; twin<ry5>; twin<ry5> PMID:15703281
- tws: tws<aar-2> (recessive) PMID:8505381
- ty: ty<1> (recessive)
- Uhg1: Uhg1<1> PMID:25888729
- Uhg4: Uhg4<705-ΔB> PMID:36451091
- unc-4: unc-4<null> PMID:32216875
- uni: uni<1>
- upd1: upd1<sisC-5> PMID:10879541
- upSET: upSET<e00365> (recessive) PMID:23177352
- v: v<505> PMID:7713422; v<512> PMID:7713422; v<504> PMID:7713422; 1 more
- vas (vasa): vas<EP812> (recessive); vas<LYG2> (recessive); vas<k07233> (recessive); 16 more
- vg: vg<78f2> (recessive); vg<78b1> (recessive); vg<No2> (recessive); 65 more
- vig: vig<EP812> PMID:19584931
- vir: vir<250>
- vls (valois): vls<4> (recessive) PMID:2492966; vls<1> (recessive) PMID:2492966; vls<2> (recessive) PMID:2492966; 1 more
- Vm26Ab: Vm26Ab<QJ42> PMID:20832396; Vm26Ab<QJ42> PMID:1783295
- Vmat: Vmat<Δ14> PMID:19033154; Vmat<SH0459> (recessive) PMID:19033154
- vnc (variable nurse cells): vnc<14>; vnc<2>
- Vps25: Vps25<Pb2931> (germline clone, recessive) PMID:17268469
- Vps36: Vps36<L5212> (germline clone, recessive) PMID:17268469
- vr: vr<1>
- vret: vret<HP36220> (recessive) PMID:21863019; vret<15> PMID:21831924; vret<49> PMID:21831924; 7 more
- vri: vri<3> (recessive) PMID:2492966
- vss: vss<1> (maternal effect)
- vst: vst<1>
- wac: wac<Δ12> PMID:19289792
- war: war<RU10> PMID:1783295
- wbl: wbl<RP> (recessive) PMID:2492966
- wde: wde<d06198> (germline clone, recessive) PMID:19750210; wde<TD63> (germline clone, recessive) PMID:19750210; wde<EY00884> (recessive) PMID:19750210
- wds: wds<5> (heat sensitive) PMID:4624778; wds<1> (heat sensitive) PMID:4624778; wds<1> (heat sensitive) PMID:4631596
- Wed: Wed<1> (recessive)
- Wee1: Wee1<ES2> (recessive) PMID:10790391; Wee1<ES1> (recessive) PMID:10790391; Wee1<DS1> (recessive) PMID:10790391
- wisp: wisp<5> (recessive); wisp<6> (recessive); wisp<6> (recessive) PMID:405273; 17 more
- WRNexo: WRNexo<e04496> PMID:18346216
- wtl: wtl<1>
- wts: wts<100Aa-10> PMID:7743921; wts<e53-2> PMID:7743921
- wtw: wtw<1> (recessive)
- wun: wun<CE> PMID:8807296; wun<CN> PMID:8807296; wun<EMS9> PMID:20431117
- yellow-g: yellow-g<EY01493> PMID:14723854
- yem: yem<1> (recessive) PMID:21080953
- yl (yolkless): yl<5> (recessive) PMID:2886508; yl<16> (recessive) PMID:2886508; yl<16>; 41 more
- Yp1: Yp1<ts1> (dominant, heat sensitive) PMID:1899669; Yp1<ts1> (recessive) PMID:1899669; Yp1<ts1>; 1 more
- Ype: Ype<eb>
- zld: zld<JAZ> PMID:29261646; zld<ZnF2> PMID:29261646
- zuc: zuc<HM27> PMID:1783295; zuc<RS49> PMID:1783295; zuc<SG63> PMID:1783295
- Zw10: Zw10<6> PMID:4373306; Zw10<1> PMID:4624778; Zw10<abe>; 8 more
- Zwilch: Zwilch<1229> (recessive) PMID:12686595

Further genes annotated to more specific terms (27):
- fs(1)K1563 (female sterile (1) K1563)
- fs(1)A462 (female sterile (1) A462)
- fs(1)A180 (female sterile (1) A180)
- bwk
- Ykt6 (YKT6 v-SNARE)
- Fs(2)Him (Female sterile (2) Himca)
- schlank (schlank)
- fs(1)A1245 (female sterile (1) A1245)
- Fs(2)Tar (Female sterile (2) Tarhos)
- Sec6 (Secretory 6)
- fs(1)A59 (female sterile (1) A59)
- Fs(2)Bil (Female sterile (2) Billa)
- fs(1)A1242 (female sterile (1) A1242)
- fs(1)A1001 (female sterile (1) A1001)
- Syx7 (Syntaxin 7)
- fs(1)K254 (female sterile (1) K254)
- fs(1)K4 (female sterile (1) K4)
- fs(1)A120 (female sterile (1) A120)
- Caf1-180 (Chromatin assembly factor 1, p180 subunit)
- Fs(2)Kom (Female sterile (2) Kompolt)
- Fs(2)Tek (Female sterile (2) Tekele)
- spin (spinster)
- Fs(2)Etr (Female sterile (2) Etre)
- fs(1)A1561 (female sterile (1) A1561)
- Fs(2)Dor (Female sterile (2) Dorog)
- Fs(2)Tld (Female sterile (2) Told)
- fs(1)A473 (female sterile (1) A473)

Identifier: FBcv:0000366
Parent terms: is a sterile
Child terms with annotated genes: female sterile germline-dependent (33); female sterile soma-dependent (20)
